Gene list: Pentose phosphate pathway
Species: Homo sapiens
Database: Harmonizome dataset Reactome Pathways 2024
Link: https://reactome.org/PathwayBrowser/#/R-HSA-71336
Set type: pathway
Association: protein-pathway associations from curated pathways
Measurement: association by literature curation

Genes (15):
DERA, G6PD, PGD, PGLS, PGM2, PRPS1, PRPS1L1, PRPS2, RBKS, RPE, RPEL1, RPIA, SHPK, TALDO1, TKT
